Organism: Homo sapiens
Source: Harmonizome dataset GO Biological Process Annotations 2025
Set type: biological process
Association: gene-biological process associations from curated gene annotations
Measurement: association by literature curation

Genes (36):
POTEF, PDGFRA, FGG, CLIC1, FERMT3, PPIA, HBB, HSPB1, TLN1, ACTG1, ACTN1, STXBP3, PLEK, PIK3CG, UBASH3B, ILK, GNAS, MYH9, FIBP, FGB, CSRP1, SLC6A4, FGA, STXBP1, ITGB3,
GATA1, METAP1, FLNA, ENTPD1, PIK3CB, RAP2B, P2RY12, TYRO3, MYL9, VCL, MYL12A

Gene set: platelet aggregation
The adhesion of one platelet to one or more other platelets via adhesion molecules. (Gene Ontology, GO_0070527)
Link: http://amigo.geneontology.org/amigo/term/GO:0070527
